GO term: glucose-1-phosphatase activity
Species: Sus scrofa
Database: Gene Ontology annotations
Description: Catalysis of the reaction: alpha-D-glucose 1-phosphate + H2O = D-glucose + phosphate.
Identifier: GO:0008877
Parent terms: is a sugar-phosphatase activity
Aspect: molecular function
Evidence codes: IEA electronic annotation; ISS sequence or structural similarity

Genes annotated directly (1):
- IMPA1 (inositol monophosphatase 1): enables, IEA; ISS
